Organism: Homo sapiens
Source: DIANA-TarBase v9

Targets supported by HITS-CLIP (39):
- TRIM24 (tripartite motif containing 24)
- SPPL2A (signal peptide peptidase like 2A)
- TRIM2 (tripartite motif containing 2)
- SON (SON DNA and RNA binding protein)
- SYT4 (synaptotagmin 4)
- ACVR2B (activin A receptor type 2B)
- CACNG7 (calcium voltage-gated channel auxiliary subunit gamma 7)
- SEMA4D (semaphorin 4D)
- FSTL5 (follistatin like 5)
- UNC13B (unc-13 homolog B)
- FAT3 (FAT atypical cadherin 3)
- ARHGAP35 (Rho GTPase activating protein 35)
- PRPF38B (pre-mRNA processing factor 38B)
- RBFOX2 (RNA binding fox-1 homolog 2)
- HSPA4 (heat shock protein family A (Hsp70) member 4)
- TTC3 (tetratricopeptide repeat domain 3)
- C5orf24 (chromosome 5 open reading frame 24)
- GPN3 (GPN-loop GTPase 3)
- PRKACB (protein kinase cAMP-activated catalytic subunit beta)
- SMCO4 (single-pass membrane protein with coiled-coil domains 4)
- CUL5 (cullin 5)
- XPA (XPA, DNA damage recognition and repair factor)
- SCAMP5 (secretory carrier membrane protein 5)
- GORASP2 (golgi reassembly stacking protein 2)
- EFCAB14 (EF-hand calcium binding domain 14)
- TNPO1 (transportin 1)
- PUM2 (pumilio RNA binding family member 2)
- RBM22 (RNA binding motif protein 22)
- HIVEP2 (HIVEP zinc finger 2)
- ZNF880 (zinc finger protein 880)
- BCL2 (BCL2 apoptosis regulator)
- CYFIP2 (cytoplasmic FMR1 interacting protein 2)
- MAGI2 (membrane associated guanylate kinase, WW and PDZ domain containing 2)
- TBC1D1 (TBC1 domain family member 1)
- CALM1 (calmodulin 1)
- FRY (FRY microtubule binding protein)
- RTN1 (reticulon 1)
- AGO2 (argonaute RISC catalytic component 2)
- QKI (QKI, KH domain containing RNA binding)

microRNA: hsa-miR-5579-5p
